microRNA set: regulation of gene expression by genomic imprinting (GO:0006349)
Species: Homo sapiens
Database: miEAA, GO Annotations indirect mature

microRNAs (226):
hsa-let-7a-5p, hsa-miR-100-5p, hsa-miR-101-3p, hsa-miR-106a-5p, hsa-miR-106b-5p, hsa-miR-10b-5p, hsa-miR-122-5p, hsa-miR-1224-3p, hsa-miR-1233-3p, hsa-miR-124-3p, hsa-miR-1250-3p, hsa-miR-1252-5p, hsa-miR-1253, hsa-miR-125b-5p, hsa-miR-1286, hsa-miR-1304-3p, hsa-miR-130a-3p, hsa-miR-138-1-3p, hsa-miR-143-3p, hsa-miR-148b-3p, hsa-miR-150-5p, hsa-miR-155-5p, hsa-miR-17-5p, hsa-miR-181c-5p, hsa-miR-18a-3p,
hsa-miR-1914-3p, hsa-miR-1915-5p, hsa-miR-192-5p, hsa-miR-193b-3p, hsa-miR-194-5p, hsa-miR-195-5p, hsa-miR-197-3p, hsa-miR-1976, hsa-miR-199a-3p, hsa-miR-199a-5p, hsa-miR-19a-3p, hsa-miR-19b-3p, hsa-miR-200b-3p, hsa-miR-200c-3p, hsa-miR-20a-5p, hsa-miR-20b-5p, hsa-miR-2116-3p, hsa-miR-212-3p, hsa-miR-215-5p, hsa-miR-216a-5p, hsa-miR-221-3p, hsa-miR-222-3p, hsa-miR-2276-3p, hsa-miR-2278, hsa-miR-24-1-5p,
hsa-miR-24-2-5p, hsa-miR-29a-3p, hsa-miR-29b-3p, hsa-miR-29c-3p, hsa-miR-29c-5p, hsa-miR-30a-3p, hsa-miR-30b-5p, hsa-miR-3120-5p, hsa-miR-3121-5p, hsa-miR-3127-3p, hsa-miR-3140-3p, hsa-miR-3156-3p, hsa-miR-3162-3p, hsa-miR-3173-3p, hsa-miR-3200-3p, hsa-miR-320a-3p, hsa-miR-320b, hsa-miR-320c, hsa-miR-320d, hsa-miR-328-5p, hsa-miR-331-3p, hsa-miR-335-5p, hsa-miR-339-3p, hsa-miR-340-5p, hsa-miR-361-3p,
hsa-miR-3622a-3p, hsa-miR-3689d, hsa-miR-369-5p, hsa-miR-373-3p, hsa-miR-3943, hsa-miR-425-3p, hsa-miR-4279, hsa-miR-429, hsa-miR-4301, hsa-miR-4312, hsa-miR-4313, hsa-miR-432-5p, hsa-miR-4323, hsa-miR-4326, hsa-miR-4428, hsa-miR-4429, hsa-miR-4433a-3p, hsa-miR-4433b-3p, hsa-miR-4434, hsa-miR-4468, hsa-miR-4481, hsa-miR-4485-5p, hsa-miR-4516, hsa-miR-4521, hsa-miR-4524a-3p,
hsa-miR-4524b-3p, hsa-miR-4528, hsa-miR-4659a-3p, hsa-miR-4659b-3p, hsa-miR-4662a-5p, hsa-miR-4707-5p, hsa-miR-4708-3p, hsa-miR-4722-3p, hsa-miR-4722-5p, hsa-miR-4728-3p, hsa-miR-4745-5p, hsa-miR-4772-3p, hsa-miR-4779, hsa-miR-4794, hsa-miR-484, hsa-miR-5001-3p, hsa-miR-5003-3p, hsa-miR-518a-5p, hsa-miR-5194, hsa-miR-5197-3p, hsa-miR-519a-3p, hsa-miR-519b-3p, hsa-miR-519c-3p, hsa-miR-519d-3p, hsa-miR-526b-3p,
hsa-miR-527, hsa-miR-539-5p, hsa-miR-548a-5p, hsa-miR-548ab, hsa-miR-548ad-5p, hsa-miR-548ae-5p, hsa-miR-548ak, hsa-miR-548am-5p, hsa-miR-548ao-3p, hsa-miR-548ap-5p, hsa-miR-548aq-5p, hsa-miR-548ar-5p, hsa-miR-548as-5p, hsa-miR-548au-5p, hsa-miR-548av-5p, hsa-miR-548ay-5p, hsa-miR-548b-5p, hsa-miR-548bb-5p, hsa-miR-548c-5p, hsa-miR-548d-5p, hsa-miR-548h-5p, hsa-miR-548i, hsa-miR-548j-5p, hsa-miR-548k, hsa-miR-548l,
hsa-miR-548o-5p, hsa-miR-548w, hsa-miR-548y, hsa-miR-5587-3p, hsa-miR-559, hsa-miR-5591-3p, hsa-miR-5699-5p, hsa-miR-5703, hsa-miR-6078, hsa-miR-6126, hsa-miR-615-5p, hsa-miR-6165, hsa-miR-6501-3p, hsa-miR-6508-3p, hsa-miR-6511b-5p, hsa-miR-6512-3p, hsa-miR-653-5p, hsa-miR-656-3p, hsa-miR-656-5p, hsa-miR-659-3p, hsa-miR-660-3p, hsa-miR-660-5p, hsa-miR-663b, hsa-miR-664a-5p, hsa-miR-6720-5p,
hsa-miR-6727-3p, hsa-miR-6729-3p, hsa-miR-6736-3p, hsa-miR-6738-5p, hsa-miR-6747-3p, hsa-miR-6749-3p, hsa-miR-6756-3p, hsa-miR-6762-5p, hsa-miR-6763-3p, hsa-miR-6778-3p, hsa-miR-6784-3p, hsa-miR-6787-3p, hsa-miR-6790-3p, hsa-miR-6791-3p, hsa-miR-6802-3p, hsa-miR-6811-5p, hsa-miR-6821-3p, hsa-miR-6823-5p, hsa-miR-6829-3p, hsa-miR-6832-5p, hsa-miR-6836-3p, hsa-miR-6845-5p, hsa-miR-6846-3p, hsa-miR-6849-3p, hsa-miR-6851-5p,
hsa-miR-6856-3p, hsa-miR-6859-3p, hsa-miR-6862-3p, hsa-miR-6864-5p, hsa-miR-6875-3p, hsa-miR-6881-5p, hsa-miR-6885-5p, hsa-miR-6887-3p, hsa-miR-6888-3p, hsa-miR-6890-3p, hsa-miR-6891-5p, hsa-miR-7152-5p, hsa-miR-766-3p, hsa-miR-7856-5p, hsa-miR-802, hsa-miR-8054, hsa-miR-8083, hsa-miR-8084, hsa-miR-873-5p, hsa-miR-877-5p, hsa-miR-891a-3p, hsa-miR-892b, hsa-miR-9-3p, hsa-miR-92a-3p, hsa-miR-93-5p,
hsa-miR-942-5p
